Pathway: BIOCARTA_PLC_PATHWAY
Species: Rattus norvegicus
Database: MSigDB C2, Enrichment Map gene sets
Note: members projected from human orthologs

Genes (8):
Akt1, Pik3cg, Pik3r1, Plcb1, Plcg1, Prkca, Prkcb, Vav1
